Organism: Homo sapiens
Source: Harmonizome dataset GO Biological Process Annotations 2025
Set type: biological process
Association: gene-biological process associations from curated gene annotations
Measurement: association by literature curation

Genes (32):
TMEM25, SLC8A3, CHRFAM7A, APP, WNT7A, PRKCZ, RIMS1, NLGN4X, NETO1, NLGN3, MTMR2, NLGN1, NRXN1, CUX2, CBLN1, STX1B, SHANK1, SLC8A2, PTK2B, PTEN, GRIN2C, SHANK3, RELN, GRIN2B, GRIN2A,
NLGN2, LRRK2, LLGL1, GPRIN1, GRIN2D, RIMS2, TMEM108

Gene set: modulation of excitatory postsynaptic potential
Link: http://amigo.geneontology.org/amigo/term/GO:0098815
